Module: M15.42 Gene transcription
Species: Homo sapiens
Database: BloodGen3 blood transcription modules
Module aggregate: A6
Method: co-expression across 16 blood transcriptome conditions

Genes (30):
- BTBD1 (BTB domain containing 1)
- CD2AP (CD2 associated protein)
- CEP57 (centrosomal protein 57)
- CFDP1 (chromatin remodeling protein CFDP1)
- COG3 (component of oligomeric golgi complex 3)
- COG5 (component of oligomeric golgi complex 5)
- COX20 (cytochrome c oxidase assembly factor COX20)
- ESCO1 (establishment of sister chromatid cohesion N-acetyltransferase 1)
- GOPC (golgi associated PDZ and coiled-coil motif containing)
- HADHB (hydroxyacyl-CoA dehydrogenase trifunctional multienzyme complex subunit beta)
- HIVEP2 (HIVEP zinc finger 2)
- HNRNPLL (heterogeneous nuclear ribonucleoprotein L like)
- ICE1 (interactor of little elongation complex ELL subunit 1)
- HS.536748
- MYC (MYC proto-oncogene, bHLH transcription factor)
- P4HA1 (prolyl 4-hydroxylase subunit alpha 1)
- PHF3 (PHD finger protein 3)
- PIK3CA (phosphatidylinositol-4,5-bisphosphate 3-kinase catalytic subunit alpha)
- PPP2CB (protein phosphatase 2 catalytic subunit beta)
- PSPC1 (paraspeckle component 1)
- PUS3 (pseudouridine synthase 3)
- REL (REL proto-oncogene, NF-kB subunit)
- SNW1 (SNW domain containing 1)
- SRPK2 (SRSF protein kinase 2)
- TOX4 (TOX high mobility group box family member 4)
- UBIAD1 (UbiA prenyltransferase domain containing 1)
- VMA12 (vacuolar ATPase assembly factor VMA12)
- VPS26A (VPS26 retromer complex component A)
- ZBTB11 (zinc finger and BTB domain containing 11)
- ZPR1 (ZPR1 zinc finger)
